regulation of microtubule depolymerization
Gallus gallus, Gene Ontology annotations

Any process that modulates the frequency, rate or extent of microtubule depolymerization.

Identifier: GO:0031114
Synonyms: regulation of microtubule disassembly
Parent terms: is a regulation of microtubule polymerization or depolymerization; is a regulation of protein depolymerization; is a regulation of supramolecular fiber organization
Regulates: regulates microtubule depolymerization
Child terms with annotated genes: negative regulation of microtubule depolymerization (18); positive regulation of microtubule depolymerization (2)
Aspect: biological process
Evidence codes: IBA biological aspect of ancestor; IEA electronic annotation

Genes annotated directly (4):
- KIF21A (kinesin family member 21A): involved in, IEA
- MAP1A (microtubule associated protein 1A): involved in, IBA
- MAP1B (microtubule associated protein 1B): involved in, IBA
- MAP1S (microtubule associated protein 1S): involved in, IBA

Further genes annotated to more specific terms (19):
APC APC2 ARHGEF2 ATXN7 BMERB1 CAMSAP1 CAMSAP2 CIB1 CKAP2 CLASP1 CLASP2 FGF13 HDGFRP3 NAV3 SPAST STMN2 TAOK1 TPX2 TTBK2
